Organism: Homo sapiens
Source: miEAA, NPInter mature

microRNAs (1):
hsa-miR-323a-3p

microRNA set: AF230666.2
